Organism: Rattus norvegicus
Source: Gene Ontology annotations
Aspect: molecular function
Evidence codes: IEA electronic annotation; ISO sequence orthology; ISS sequence or structural similarity

Genes annotated directly (1):
- Fahd1: enables, IEA; ISS; ISO

GO term: acylpyruvate hydrolase activity
Catalysis of the reaction: a 3-acylpyruvate + H2O = a carboxylate + pyruvate.
Identifier: GO:0047621
Parent terms: is a hydrolase activity, acting on carbon-carbon bonds, in ketonic substances
